Organism: Saccharomyces cerevisiae S288C
Source: Saccharomyces Genome Database phenotype annotations

Genes whose perturbation gives this phenotype (1):
- YAP1 (DNA-binding transcription factor YAP1): overexpression, classical genetics PMID:1878996

Phenotype: resistance to chemicals: increased (triaziquone)
Parent terms: is a resistance to chemicals: increased
